# L-540

Organism: Homo sapiens
Source: Harmonizome dataset COSMIC Cell Line Gene Mutation Profiles
Set type: cell line
Association: gene-cell line associations by mutation of gene in cell line
Measurement: gene mutation by data aggregation

Genes (940):
A2M, A2ML1, A4GNT, AASDHPPT, ABCA10, ABCA12, ABCA3, ABCB7, ABCC10, ABCD4, ABL1, ABLIM2, ACOT7, ACOXL, ACSBG1, ACSBG2, ACTG1, ACTL9, ADAM32, ADAMTS15, ADAMTS17, ADAMTS20, ADAMTS6, ADAMTS7, ADAMTSL2,
ADGB, ADGRA1, ADGRA3, ADGRG4, ADH6, AFF2, AGBL1, AGPAT4, AGXT, AHDC1, AHNAK2, AIFM3, AKAP3, AKAP4, AKAP8, AKNAD1, ALCAM, ALMS1, ALX4, AMDHD1, AMOT, ANAPC1, ANGEL2, ANK1, ANK2,
ANK3, ANKDD1A, ANKRD11, ANKRD30A, ANKRD30B, ANKRD36C, ANO1, ANXA7, ANXA9, AP1M2, APH1B, APOA2, APOH, APPL2, ARHGAP17, ARHGAP27, ARHGAP35, ARHGEF11, ARHGEF38, ARID5B, ASB10, ASB2, ASB9, ASCC3, ASPM,
ATAD2B, ATG2A, ATG4A, ATOSA, ATP10D, ATP11C, ATP13A5, ATP2C2, ATP4A, ATP5F1B, ATP6V0A1, ATP8B4, ATP9A, AVPR2, B3GALT1, BCAT2, BCLAF1, BEST3, BHMT, BICRA, BIRC8, BLOC1S2, BLTP3B, BMP6, BMX,
BRPF1, BRWD1, BRWD3, BTBD8, BUB1, C2, CABIN1, CABP4, CABP5, CACNA1C, CACNA1F, CACNA1G, CACNA2D4, CACNG6, CADM2, CAMK2A, CAMKK2, CAPN3, CAPN6, CAPN7, CAPZA2, CARMIL2, CARNS1, CASP10, CASP5,
CBL, CCDC136, CCDC141, CCDC144A, CCDC144BP, CCDC15, CCDC154, CCDC40, CCDC9, CCL2, CCNL1, CCSER2, CD200, CD3D, CD46, CDC23, CDC42BPB, CDC50B, CDCA2, CDCP1, CDH16, CDK3, CDKL5, CDX4, CEACAM19,
CEBPB, CELSR1, CEMIP2, CEP112, CEP250, CEP83, CERT1, CFAP44, CFH, CGNL1, CHAF1A, CHD8, CHDH, CHIA, CHODL, CIRSR, CISH, CKAP2L, CLCN2, CLDN25, CLGN, CLIP3, CLMN, CLNS1A, CMYA5,
CNBD1, CNNM2, CNOT8, CNTLN, CNTN4, CNTN5, CNTNAP2, CNTNAP5, CNTROB, COL24A1, COL3A1, COL5A2, COL5A3, COL6A2, COL6A6, COL9A3, COX6A1P2, COX7B, CPAMD8, CPB2, CRAT, CREBBP, CRTC3, CRYZ, CRYZL1,
CSGALNACT2, CSMD1, CSPG4, CST9LP1, CTLA4, CTNND1, CTPS1, CUBN, CWC22, CYFIP2, CYP39A1, CYP3A7, CYP4A22, CYP4B1, CYP4V2, DAAM1, DCAF11, DCAF12L2, DCAF4L2, DCC, DCHS2, DCLRE1A, DCTD, DDI1, DDX25,
DDX4, DDX5, DENND10, DENND2A, DGKI, DIAPH2, DISP1, DLL4, DMD, DMRTA1, DMXL1, DNAH10, DNAH14, DNAH17, DNAH2, DNAH5, DNAH6, DNAH9, DNAJB14, DNAJC5, DNAJC6, DOCK3, DOCK4, DOCK5, DPPA2,
DRC11, DSP, DSPP, DST, DTNA, DVL1, DYNC2H1, DZIP1L, EEF1A1, EEF1G, EGFR, EIF2AK4, EIF5B, ELAPOR2, ELMO2, ELOVL2, EMB, EME2, EN1, ENAH, ENTPD2, ENTPD3, EPAS1, EPHB3, EPHX1,
EPPK1, EPS8, ERCC5, ERCC6L, ERG, ERN2, ETS1, EVI2B, EVI5, EVL, EXOC1, EXOC4, EXTL3, EYS, F2RL3, F8, FADS6, FAM13C, FAM180B, FAT1, FAT2, FBL, FBXL17, FBXW11, FCGBP,
FCHSD1, FCRL2, FCRL3, FER, FES, FGD2, FHIP2A, FLG, FLNC, FLRT3, FMO3, FMO5, FMR1NB, FOXP2, FPGT, FREM3, FRG2C, FSTL4, FUBP1, G6PC3, GABRR1, GALNT15, GALNT16, GALNT17, GAMT,
GAS2L3, GCNT3, GIGYF1, GIGYF2, GJB2, GLI3, GLIS1, GLIS2, GNA15, GNRHR, GOLGA8J, GPAT2, GPLD1, GPR176, GPR179, GPR39, GPX3, GRIA1, GRID2, GRM8, GSE1, GSK3A, GSPT1, GTF3C1, GTF3C3,
GTPBP4, GUCY1A2, GUCY1B1, GULP1, GXYLT1, H2AC6, H2BC1, H2BC11, HACL2, HAUS7, HDAC6, HDAC9, HDGFL1, HELZ2, HEMK1, HFM1, HGFAC, HHIPL1, HIF1A, HKDC1, HMCN1, HNF4G, HS3ST1, HSPG2, HUNK,
IDO2, IFNA13, IFNA5, IL17RD, IL1RAP, IL33R, IL36R, IL5RA, IL6ST, IMPG2, INA, INF2, INTU, INVS, IQCH, IQGAP3, IRX5, ISM2, ITGA2, ITGA6, ITPKB, ITPKC, ITSN2, JPH2, KATNIP,
KBTBD2, KCNA5, KCNG3, KCNH6, KCNH8, KCNJ4, KCNK6, KCNN2, KCNV1, KDM2A, KHDC1, KHDC1L, KIAA1614, KIAA1671, KIF11, KIF13A, KLC2, KLHDC8B, KLHL26, KLHL27, KLHL41, KLK11, KMT2C, KMT2D, KPNA3,
KPNA4, KREMEN2, KRT80, KRT86, KRTAP1-1, KRTAP10-2, KRTAP29-1, KRTAP4-6, KRTAP9-2, KRTDAP, KY, KYAT1, LAMA3, LAMA4, LAMB1, LAMC1, LGI3, LHCGR, LINGO2, LNX2, LPA, LRGUK, LRP1, LRP1B, LRP6,
LRP8, LRRC27, LRRC32, LRRC4B, LRRC56, LRRFIP2, LTBP1, LY6H, LYN, LYST, MAFB, MAGEB1, MAMDC4, MAN2A1, MAN2C1, MAP1B, MAP3K1, MAP3K4, MAPKAPK2, MARK1, MARK4, MAS1L, MATCAP2, MCTS1, MDC1,
MDM4, MEP1A, MESP1, METTL6, MFHAS1, MFSD12, MGAM, MGAT5B, MIF4GD, MNS1, MORC3, MPRIP, MRPL22, MS4A13, MSH6, MST1, MTA1, MTAP, MUC12, MUC17, MUC19, MUC4, MUC5AC, MUC5B, MUM1,
MUSK, MXRA5, MYL4, MYL5, MYO18B, MYO1G, MYT1L, NAALAD2, NAALADL2, NAPSB, NAV2, NAV3, NBEA, NCAN, NCOR2, NDST3, NECAB1, NEDD9, NEFH, NELL2, NEURL2, NEUROG2, NF1, NKAIN3, NKD2,
NKTR, NLRP1, NLRP8, NLRP9, NMNAT2, NONO, NOP2, NOTCH2, NOX4, NPAS2, NPBWR1, NPHS1, NRXN1, NRXN2, NSUN5P1, NUP210L, NWD1, OAS2, OAS3, OBI1, OBSCN, OBSL1, OGDHL, OLFM3, OR10H2,
OR11A1, OR4C12, OR51E2, OR52N5, OR56B1, OR56B4, OR5C1, OR6C65, OR6C68, OR8B12, OR9I1, OSBPL6, OTOGL, OXER1, P2RY14, P2RY4, PAK5, PALLD, PANK3, PAPLN, PAPOLA, PAPOLG, PAPSS1, PARM1, PATE2,
PCDH15, PCDH17, PCDH8, PCDHA13, PCDHA2, PCDHB18P, PCDHGA10, PCDHGA8, PCDHGB1, PCDHGC4, PCLO, PCYT1B, PDGFC, PDSS1, PDZK1, PEG10, PGA4, PGA5, PGBD2, PGLYRP3, PGM2, PGR, PHACTR3, PHAX, PHF3,
PHGDH, PHLDB1, PI4KA, PIGH, PKHD1L1, PKP4, PLA2G4F, PLBD2, PLCB4, PLCE1, PLCXD2, PLEKHA8, PLEKHG4, PLEKHG4B, PLEKHM1, PLPP3, PNPLA8, PNPO, PPARGC1A, PPDPF, PPIE, PPIP5K2, PPP1R10, PPP1R12B, PPP1R9A,
PRAM1, PRB3, PRDM1, PRIM2, PRKD1, PRKG1, PRODH2, PROKR2, PRR5, PRRG3, PSG6, PSMA3, PTGS1, PTPN14, PTPN4, PTPN6, PTPRK, PVR, QRICH2, R3HDM2, RAB11A, RAB11FIP3, RAB3GAP2, RAD51AP1, RAET1G,
RALGAPA2, RAPGEF2, RASA3, RASSF9, RBM11, RBM19, RECK, RELB, RELN, REXO1, RFTN1, RFX1, RGPD1, RGR, RGS12, RGS22, RGS8, RIC1, RLN3, RNF128, RNF167, ROBO1, ROBO3, ROBO4, RP1L1,
RPGR, RPTN, RSPH10B, RSPH14, RTN4, RXFP1, RYR1, RYR2, RYR3, SACS, SAFB, SAFB2, SALL4, SASH1, SATL1, SBF2, SBK1, SCARA5, SCGB1A1, SCN1A, SCN4A, SCN7A, SCN9A, SCNN1G, SEC14L5,
SELENOM, SEMA3D, SEPTIN10, SERPINB3, SERPINB4, SERPING1, SETD5, SF3B1, SH2B1, SH2B2, SH3KBP1, SH3TC2, SHANK2, SHROOM2, SI, SIRPD, SKA3, SLC10A1, SLC12A3, SLC17A2, SLC17A8, SLC24A2, SLC26A9, SLC2A2, SLC35A4,
SLC35B4, SLC38A4, SLC40A1, SLC47A1, SLC5A12, SLC6A12, SLC6A17, SLC6A9, SLC8B1, SLC9A2, SLC9A9, SLC9B1, SLCO1B7, SLCO2B1, SLCO6A1, SLFN13, SLITRK2, SMG7, SMOC2, SMURF1, SNX18, SNX5, SORCS2, SORL1, SOST,
SOX13, SPAG9, SPATA31D1, SPATA31D4, SPATA31F1, SPATA7, SPEG, SPEN, SPHKAP, SPIRE1, SPON1, SPTA1, SPTB, SPTBN2, SRCAP, SRSF7, ST8SIA6, STAB2, STARD13, STARD9, STAU2, STK11IP, STK32B, STON2, STS,
STX12, SV2C, SYCP2, SYNRG, SYT11, SYT17, TAFA3, TAS2R8, TAT, TBC1D1, TBC1D23, TBC1D24, TBC1D30, TBC1D9, TCAP, TCF4, TCIRG1, TCP11L1, TDO2, TDRD12, TDRD5, TEK, TEKT3, TET3, TFAP2B,
TG, THSD7B, TIAM1, TKT, TLCD1, TMEM121B, TMEM126A, TMEM14C, TMEM151A, TMEM175, TMEM231, TMEM63A, TMEM81, TMLHE, TMPPE, TMPRSS12, TNC, TNKS2, TNNI3K, TNR, TOGARAM2, TOX4, TPCN2, TRH, TRIM66,
TRMT6, TRPC7, TRPM2, TRPV3, TSGA10IP, TSHZ3, TSNARE1, TSPOAP1, TTC21B, TTC39B, TTN, TUBA4A, TUBGCP5, TXNRD2, TYR, TYRP1, UBA6, UBE2M, UBE4B, UBOX5, UBQLN4, UBXN11, UCP1, UGGT1, UGT2B4,
UGT8, ULK1, UMODL1, UPF1, UPP1, USF3, USH1G, USH2A, USO1, UTP4, VANGL2, VRK2, WASF1, WASHC4, WDFY3, WDFY4, WDR19, WDR33, WDR43, WDR49, WDR90, WFDC12, WFDC5, WFIKKN1, WIZ,
WNK1, WWP1, XDH, XKRX, XPC, XRRA1, YIPF7, YTHDF1, YY2, ZBP1, ZBTB12, ZDHHC20, ZEB1, ZFHX3, ZFYVE1, ZHX3, ZMYM1, ZMYND8, ZNF100, ZNF107, ZNF135, ZNF14, ZNF148, ZNF160, ZNF175,
ZNF20, ZNF208, ZNF223, ZNF224, ZNF225, ZNF248, ZNF267, ZNF28, ZNF280A, ZNF365, ZNF366, ZNF367, ZNF432, ZNF471, ZNF496, ZNF518B, ZNF536, ZNF558, ZNF568, ZNF57, ZNF571, ZNF584, ZNF615, ZNF618, ZNF638,
ZNF648, ZNF649, ZNF662, ZNF681, ZNF701, ZNF708, ZNF716, ZNF724, ZNF75D, ZNF780A, ZNF80, ZNF816, ZNF831, ZNF85, ZNF850
